diabetic ketoacidosis
Homo sapiens, Rat Genome Database disease ontology annotations

A metabolic acidosis that is characterized by the shift of acid-base status of the body toward the acid side accompanied by the accumulation of ketone bodies in body tissues and fluids, resulting from uncontrolled diabetes mellitus.

Identifier: DOID:1837
Synonyms: diabetic acidosis; diabetic ketoacidoses; diabetic ketoses; diabetic ketosis; ketosis-prone diabetes mellitus; KPD
Parent terms: is a metabolic acidosis; is a Diabetes Complications; is a Ketosis
Evidence codes: EXP inferred from experiment; IAGP association of genotype and phenotype; IEP expression pattern; ISO sequence orthology

Genes annotated directly (9):
- SERPINA7 (serpin family A member 7): IEP PMID:6768790
- KCNJ11 (potassium inwardly rectifying channel subfamily J member 11): IAGP from ClinVar PMID:17021801
- PAX4 (paired box 4): IAGP from ClinVar; IAGP from ClinVar PMID:17576681; IAGP from ClinVar PMID:25741868 | susceptibility, IAGP from OMIM
- AQP2 (aquaporin 2): IEP PMID:12021537
- MEFV (MEFV innate immunity regulator, pyrin): IAGP from ClinVar PMID:10090880
- PDX1 (pancreatic and duodenal homeobox 1): IAGP from ClinVar PMID:25741868
- HNF4A (hepatocyte nuclear factor 4 alpha): IAGP from ClinVar PMID:10768098
- INSR (insulin receptor): ISO PMID:15254588
- INS (insulin): EXP from CTD PMID:11430560
